Organism: Nakaseomyces glabratus CBS 138
Source: Gene Ontology annotations
Aspect: cellular component
Evidence codes: IEA electronic annotation

Genes annotated directly (1):
- CAGL0H00616g: part of, IEA

Further genes annotated to more specific terms (5):
- GCN5 (histone acetyltransferase GCN5)
- CAGL0B04785g
- CAGL0F07381g
- ADA3
- ADA2 (chromatin-binding transcription regulator ADA2)

GO term: SAGA-type complex
A histone acetyltransferase complex that acetylates nucleosomal histones H2B, H3, or H4 and is required for the expression of a subset of Pol II-transcribed genes. This complex includes the acetyltransferases GCN5/KAT2A or PCAF/KAT2B, several proteins of the ADA, SGF and SPT families, and several TBP-associate proteins (TAFs).
Identifier: GO:0070461
Synonyms: SAGA family complex
Parent terms: is a histone acetyltransferase complex
Child terms with annotated genes: SAGA complex (2); SLIK (SAGA-like) complex (1); ADA complex (3)
